Organism: Candida albicans SC5314
Source: Gene Ontology annotations
Aspect: cellular component
Evidence codes: IBA biological aspect of ancestor

Genes annotated directly (1):
- CAALFM_C208380CA (protein kinase activating protein): part of, IBA

GO term: BRCA1-B complex
A protein complex that contains the BRCA1-BARD1 heterodimer, BACH1 and TopBP1, and binds to DNA during S phase at DNA damage sites.
Identifier: GO:0070532
Parent terms: is a nuclear protein-containing complex
